# myopathy, distal, 6, adult-onset, autosomal dominant

Organism: Homo sapiens
Source: GenCC gene-disease validity submissions

Genes (1):
- ACTN2 (actinin alpha 2): limited (unknown, Labcorp Genetics (formerly Invitae)) PMID:30900782; limited (autosomal dominant, Broad Center for Mendelian Genomics) PMID:30900782 PMID:34170073; supportive (autosomal dominant, Orphanet) PMID:30900782 PMID:34386585

Identifier: MONDO:0032853
